# CAMK2D

Organism: Homo sapiens
Source: Harmonizome dataset PhosphoSitePlus Substrates of Kinases
Set type: kinase
Association: substrate-kinase associations from low-throughput or high-throughput phosphoproteomics data
Measurement: association by data aggregation

calcium/calmodulin-dependent protein kinase II delta. The product of this gene belongs to the serine/threonine protein kinase family and to the Ca(2+)/calmodulin-dependent protein kinase subfamily. Calcium signaling is crucial for several aspects of plasticity at glutamatergic synapses. In mammalian cells, the enzyme is composed of four different chains: alpha, beta, gamma, and delta. The product of this gene is a delta chain. Alternative splicing results in multiple transcript variants encoding distinct isoforms. Distinct isoforms of this chain have different expression patterns.[provided by RefSeq, Nov 2008] (NCBI Entrez Gene Database, 817)

Genes (9):
- RYR2 (ryanodine receptor 2)
- SCN5A (sodium voltage-gated channel alpha subunit 5)
- CEACAM1 (CEA cell adhesion molecule 1)
- CACNB2 (calcium voltage-gated channel auxiliary subunit beta 2)
- TTN (titin)
- HDAC4 (histone deacetylase 4)
- ANKRD28 (ankyrin repeat domain 28)
- KCNJ11 (potassium inwardly rectifying channel subfamily J member 11)
- TPD52 (tumor protein D52)

Link: http://www.ncbi.nlm.nih.gov/gene/817
